GO0030426 growth cone
Mus musculus, miEAA, miRWalk GO mature

microRNAs (27):
- mmu-let-7b-5p
- mmu-miR-124-3p
- mmu-miR-136-5p
- mmu-miR-149-5p
- mmu-miR-150-5p
- mmu-miR-15a-5p
- mmu-miR-17-5p
- mmu-miR-181a-5p
- mmu-miR-19b-3p
- mmu-miR-200a-3p
- mmu-miR-206-3p
- mmu-miR-223-3p
- mmu-miR-24-3p
- mmu-miR-26a-5p
- mmu-miR-297a-5p
- mmu-miR-301b-3p
- mmu-miR-30e-5p
- mmu-miR-324-3p
- mmu-miR-340-5p
- mmu-miR-34b-5p
- mmu-miR-362-5p
- mmu-miR-425-5p
- mmu-miR-451a
- mmu-miR-541-5p
- mmu-miR-758-3p
- mmu-miR-7b-5p
- mmu-miR-9-5p
